acrofrontofacionasal dysostosis 3
Xenopus laevis, Alliance of Genome Resources disease annotations

An acrofrontofacionasal dysostosis that is characterized by multiple congenital anomalies and severely impaired psychomotor development and that has material basis in mutation in the NBAS gene on chromosome 2p24.

Identifier: DOID:0051104
Synonyms: AFFND3
Parent terms: is a acrofrontofacionasal dysostosis
Evidence codes: IEA electronic annotation

Associated genes (1):
- nbas.L (NBAS subunit of NRZ tethering complex L homeolog): implicated via orthology, IEA based on NBAS (Hsa)
